neuronal stem cell division
Mus musculus, Gene Ontology annotations

The self-renewing division of a neuronal stem cell.

Identifier: GO:0036445
Synonyms: NSC division
Parent terms: is a somatic stem cell division
Aspect: biological process
Evidence codes: IMP mutant phenotype

Genes annotated directly (4):
- Fut9 (fucosyltransferase 9): involved in, IMP PMID:22645129
- Pofut3 (protein O-fucosyltransferase 3): involved in, IMP PMID:23986452
- Ulk4 (unc-51-like kinase 4): acts upstream of or within, IMP (occurs in brain) PMID:27300315
- Lncpnky (lncRNA Pou3f2 adjacent neural key regulator): acts upstream of or within, IMP PMID:25800779
